Set: wif1
Organism: Homo sapiens
Source: Harmonizome dataset GeneRIF Biological Term Annotations
Set type: biological term
Association: gene-biological term associations from literature-supported statements describing functions of genes
Measurement: association by literature curation
WNT inhibitory factor 1. The protein encoded by this gene functions to inhibit WNT proteins, which are extracellular signaling molecules that play a role in embryonic development. This protein contains a WNT inhibitory factor (WIF) domain and five epidermal growth factor (EGF)-like domains, and is thought to be involved in mesoderm segmentation. This gene functions as a tumor suppressor gene, and has been found to be epigenetically silenced in various cancers. [provided by RefSeq, Jun 2010] (NCBI Entrez Gene Database, 11197)

Genes (29):
- APC (APC regulator of Wnt signaling pathway)
- CCN2 (cellular communication network factor 2)
- CDKN2A (cyclin dependent kinase inhibitor 2A)
- CTNNB1 (catenin beta 1)
- DKK3 (dickkopf Wnt signaling pathway inhibitor 3)
- EGFR (epidermal growth factor receptor)
- GATA4 (GATA binding protein 4)
- HOTAIR (HOX transcript antisense RNA)
- MGMT (O-6-methylguanine-DNA methyltransferase)
- MIR181A1 (microRNA 181a-1)
- MIR29A (microRNA 29a)
- MIR29B1 (microRNA 29b-1)
- MIR29C (microRNA 29c)
- MYC (MYC proto-oncogene, bHLH transcription factor)
- NPY (neuropeptide Y)
- NTRK1 (neurotrophic receptor tyrosine kinase 1)
- PENK (proenkephalin)
- RASSF1 (Ras association domain family member 1)
- RASSF2 (Ras association domain family member 2)
- SFRP1 (secreted frizzled related protein 1)
- SFRP2 (secreted frizzled related protein 2)
- SFRP4 (secreted frizzled related protein 4)
- SFRP5 (secreted frizzled related protein 5)
- SLIT2 (slit guidance ligand 2)
- SP1 (Sp1 transcription factor)
- WIF1 (Wnt inhibitory factor 1)
- WNT1 (Wnt family member 1)
- WNT5A (Wnt family member 5A)
- ZBTB17 (zinc finger and BTB domain containing 17)
